UCU codon-amino acid adaptor activity
Nakaseomyces glabratus CBS 138, Gene Ontology annotations

A triplet codon-amino acid adaptor activity that recognizes a UCU codon.

Identifier: GO:0033405
Synonyms: TCT codon-amino acid adaptor activity
Parent terms: is a triplet codon-amino acid adaptor activity
Aspect: molecular function
Evidence codes: ISM sequence model

Genes annotated directly (9):
- tS(AGA)9 (tRNA-Ser): enables, ISM PMID:9023104
- tS(AGA)2 (tRNA-Ser): enables, ISM PMID:9023104
- tS(AGA)8 (tRNA-Ser): enables, ISM PMID:9023104
- tS(AGA)6 (tRNA-Ser): enables, ISM PMID:9023104
- tS(AGA)3 (tRNA-Ser): enables, ISM PMID:9023104
- tS(AGA)1 (tRNA-Ser): enables, ISM PMID:9023104
- tS(AGA)7 (tRNA-Ser): enables, ISM PMID:9023104
- tS(AGA)5 (tRNA-Ser): enables, ISM PMID:9023104
- tS(AGA)4 (tRNA-Ser): enables, ISM PMID:9023104
